hepatocellular adenoma
Mus musculus, Rat Genome Database disease ontology annotations

A liver benign neoplasm that is located in liver cells and that is composed_of epithelial tissue in which tumor cells form glands or glandlike structures.

Identifier: DOID:0050868
Synonyms: Benign Hepatoma; benign hepatomas; hepatocellular adenomas; liver cell adenoma; liver cell adenomas
Parent terms: is a adenoma; is a liver benign neoplasm
Child terms with annotated genes: familial hepatic adenoma (1)
Evidence codes: IAGP association of genotype and phenotype; IMP mutant phenotype; ISO sequence orthology

Genes annotated directly (18):
- Map3k8 (mitogen-activated protein kinase kinase kinase 8): ameliorates, IMP PMID:26560698
- Ptpn11 (protein tyrosine phosphatase, non-receptor type 11): IAGP from MouseDO
- Nr1i3 (nuclear receptor subfamily 1, group I, member 3): ISO from CTD PMID:25656644
- Cdkn1b (cyclin dependent kinase inhibitor 1B): ISO from CTD PMID:17620307
- Hras (Hras proto-oncogene, GTPase): ISO from CTD PMID:8200073
- Kras (Kras proto-oncogene, GTPase): induces, ISO PMID:8446626
- Ube2e2 (ubiquitin-conjugating enzyme E2E 2): ISO from CTD PMID:27914986
- Carm1 (coactivator-associated arginine methyltransferase 1): ISO PMID:23912631
- Hp (haptoglobin): ISO PMID:10569800
- Ctnnb1 (catenin beta 1): ISO from CTD PMID:21147764
- Hnf1a (HNF1 homeobox A): exacerbates, ISO PMID:17663417 | susceptibility, IAGP PMID:12355088; IAGP PMID:14598263
- Tmem70 (transmembrane protein 70): ISO from CTD PMID:27914986
- Nr1h4 (nuclear receptor subfamily 1, group H, member 4): IMP PMID:17183066
- Unc45a (unc-45 myosin chaperone A): ISO from ClinVar PMID:25741868
- Mki67 (antigen identified by monoclonal antibody Ki 67): ISO from CTD PMID:31939706
- Cyp2e1 (cytochrome P450, family 2, subfamily e, polypeptide 1): treatment, ISO PMID:23543859
- A2m (alpha-2-macroglobulin): ISO from CTD PMID:15509519; ISO PMID:15509519
- Pten (phosphatase and tensin homolog): IMP PMID:15199412; ISO from CTD PMID:27022031
